GO term: sucrose transport
Species: Rattus norvegicus
Database: Gene Ontology annotations
Description: The directed movement of sucrose into, out of or within a cell, or between cells by means of some agent such as a transporter or pore. Sucrose is the disaccharide fructofuranosyl-glucopyranoside.
Identifier: GO:0015770
Parent terms: is a disaccharide transport
Aspect: biological process
Evidence codes: IEA electronic annotation; ISO sequence orthology

Genes annotated directly (4):
- Slc45a1 (solute carrier family 45, member 1): involved in, IEA
- Slc45a2 (solute carrier family 45, member 2): acts upstream of or within, ISO
- Slc45a3 (solute carrier family 45, member 3): acts upstream of or within, ISO
- Slc45a4 (solute carrier family 45, member 4): acts upstream of or within, ISO
